3-demethoxyubiquinol 3-hydroxylase activity
Arabidopsis thaliana, Gene Ontology annotations

Catalysis of the reaction: a 6-methoxy-3-methyl-2-all-trans-polyprenyl-1,4-benzoquinol + donor-H2 + O2 = acceptor + a 3-demethylubiquinol + H2O.

Identifier: GO:0008682
Parent terms: is a monooxygenase activity; is a oxidoreductase activity, acting on paired donors, with incorporation or reduction of molecular oxygen
Aspect: molecular function
Evidence codes: IGI genetic interaction

Genes annotated directly (1):
- EMB2421 (FAD/NAD(P)-binding oxidoreductase family protein): enables, IGI with UniProtKB:P75728 PMID:34626646
